GO term: unconventional myosin complex
Species: Bos taurus
Database: Gene Ontology annotations
Description: A portmanteau term for myosins other than myosin II.
Identifier: GO:0016461
Parent terms: is a myosin complex
Child terms with annotated genes: myosin V complex (1)
Aspect: cellular component
Evidence codes: IBA biological aspect of ancestor; IEA electronic annotation

Genes annotated directly (2):
- MYL6 (myosin light chain 6): part of, IEA
- MYO18B (myosin XVIIIB): part of, IBA; IEA

Further genes annotated to more specific terms (1):
- DYNLL2 (dynein light chain LC8-type 2)
